muscle cell of abdominal 5 ventral longitudinal muscle 3
Drosophila melanogaster, FlyBase phenotype annotations (phenotypic class, or the anatomical structure affected)

Any muscle cell (FBbt:00005074) that is part of some abdominal 5 ventral longitudinal muscle 3 (FBbt:00058657).

Identifier: FBbt:00000849
Synonyms: A5 VL3 cell
Parent terms: is a muscle cell of A1-7 ventral longitudinal muscle 3; is a abdominal 5 ventral longitudinal muscle cell; part of abdominal 5 ventral longitudinal muscle 3

Genes whose perturbation gives this phenotype (2):
- Fas3 (Fasciclin 3): Fas3<Mhc.PC> PMID:9374410; Fas3<E25> PMID:9374410
- Tig (Tiggrin): Tig<x> PMID:9521906
